Organism: Homo sapiens
Source: Enrichr library Virus-Host PPI P-HIPSTer 2020
Set type: human proteins that interact, or are predicted to interact, with a virus or viral protein
Resource: http://phipster.org/

Genes (36):
- ARHGEF4 (Rho guanine nucleotide exchange factor 4)
- ATM (ATM serine/threonine kinase)
- BAG3 (BAG cochaperone 3)
- BRCA1 (BRCA1 DNA repair associated)
- BRD4 (bromodomain containing 4)
- BRDT (bromodomain testis associated)
- CD8A (CD8 subunit alpha)
- CDK2 (cyclin dependent kinase 2)
- CSNK2A1 (casein kinase 2 alpha 1)
- CTNNB1 (catenin beta 1)
- DIAPH1 (diaphanous related formin 1)
- ENAH (ENAH actin regulator)
- ESR1 (estrogen receptor 1)
- EVL (Enah/Vasp-like)
- EZR (ezrin)
- FASLG (Fas ligand)
- FN1 (fibronectin 1)
- GRB2 (growth factor receptor bound protein 2)
- GSK3B (glycogen synthase kinase 3 beta)
- HSP90AA1 (heat shock protein 90 alpha family class A member 1)
- LRRK2 (leucine rich repeat kinase 2)
- PFAS (phosphoribosylformylglycinamidine synthase)
- SFN (stratifin)
- SRC (SRC proto-oncogene, non-receptor tyrosine kinase)
- SRPK2 (SRSF protein kinase 2)
- STAT1 (signal transducer and activator of transcription 1)
- STAT3 (signal transducer and activator of transcription 3)
- TRIB3 (tribbles pseudokinase 3)
- VARS1 (valyl-tRNA synthetase 1)
- WASF1 (WASP family member 1)
- YWHAB (tyrosine 3-monooxygenase/tryptophan 5-monooxygenase activation protein beta)
- YWHAE (tyrosine 3-monooxygenase/tryptophan 5-monooxygenase activation protein epsilon)
- YWHAG (tyrosine 3-monooxygenase/tryptophan 5-monooxygenase activation protein gamma)
- YWHAH (tyrosine 3-monooxygenase/tryptophan 5-monooxygenase activation protein eta)
- YWHAQ (tyrosine 3-monooxygenase/tryptophan 5-monooxygenase activation protein theta)
- YWHAZ (tyrosine 3-monooxygenase/tryptophan 5-monooxygenase activation protein zeta)

Gene list: Human papillomavirus 148 E2 (gene: E2)
